Organism: Homo sapiens
Source: Alliance of Genome Resources disease annotations
Evidence codes: IAGP association of genotype and phenotype; IEA electronic annotation

Associated genes (2):
- BSCL2 (BSCL2 lipid droplet biogenesis associated, seipin): implicated via orthology, IEA based on Bscl2 (Mmu) | implicated, IAGP
- PPARG (peroxisome proliferator activated receptor gamma): implicated via orthology, IEA based on Pparg (Mmu)

Disease: congenital generalized lipodystrophy type 2
A congenital generalized lipodystrophy that has material basis in an autosomal recessive mutation of BSCL2 on chromosome 11q12.3.
Identifier: DOID:0111136
Synonyms: Berardinelli-Seip congenital lipodystrophy type 2; Berardinelli-Seip syndrome; Berardinelli-Seip syndrome type 2; Brunzell syndrome BSCL2-related; CGL2; total lipodystrophy and acromegaloid gigantism
Parent terms: is a congenital generalized lipodystrophy
